Phenotype: impaired ability to fire action potentials
Species: Mus musculus
Database: Mouse Genome Informatics, Mammalian Phenotype annotations of single-gene genotypes
Description: anomaly resulting in reduced changes in membrane potentials occurring in nerve or other excitable tissue when excitation occurs
Identifier: MP:0002578
Parent terms: is a abnormal action potential

Genes whose perturbation gives this phenotype (13):
- Ank3 (ankyrin 3, epithelial): Ank3<tm1Bnt>/Ank3<tm1Bnt> PMID:9832557
- Cacna1g (calcium channel, voltage-dependent, T type, alpha 1G subunit): Cacna1g<tm1.1Stl>/Cacna1g<tm1.1Stl> PMID:15677322
- Etv1 (ets variant 1): Etv1<tm1Tmj>/Etv1<tm1Tmj> PMID:10850491
- Gria4 (glutamate receptor, ionotropic, AMPA4 (alpha 4)): Gria4<tm1.1Mony>/Gria4<tm1.1Mony> PMID:17296559
- Kcna2 (potassium voltage-gated channel, shaker-related subfamily, member 2): Kcna2<tm1Tem>/Kcna2<+> PMID:17634333; Kcna2<tm1Tem>/Kcna2<tm1Tem> PMID:17634333; Kcna2<Pgu>/Kcna2<Pgu> PMID:20696761; 1 more
- Kcnma1 (potassium large conductance calcium-activated channel, subfamily M, alpha member 1): Kcnma1<tm1Ruth>/Kcnma1<tm1Ruth> PMID:15194823
- Kcnmb2 (potassium large conductance calcium-activated channel, subfamily M, beta member 2): Kcnmb2<tm1.2Clin>/Kcnmb2<tm1.2Clin> PMID:25267913
- Kcnt1 (potassium channel, subfamily T, member 1): Kcnt1<tm1.2Acsc>/Kcnt1<tm1.2Acsc> PMID:25609627; Kcnt1<em1Nju>/Kcnt1<em1Nju> PMID:35197318
- Madd (MAP-kinase activating death domain): Madd<tm1Ytk>/Madd<tm1Ytk> PMID:11359932
- Oprm1 (opioid receptor, mu 1): Oprm1<tm1Jep>/Oprm1<tm1Jep> PMID:15926936
- Scn10a (sodium channel, voltage-gated, type X, alpha): Scn10a<tm1Lex>/Scn10a<tm1Lex> PMID:16857712
- Scn1a (sodium channel, voltage-gated, type I, alpha): Scn1a<tm1.1Aesc>/Scn1a<tm1.1Aesc> PMID:20100831
- Trpv1 (transient receptor potential cation channel, subfamily V, member 1): Trpv1<tm1Jul>/Trpv1<tm1Jul> PMID:16943565; Trpv1<tm1Jul>/Trpv1<tm1Jul> PMID:15509739
